peroxisome biogenesis disorder 7B
Mus musculus, Alliance of Genome Resources disease annotations

A peroxisomal biogenesis disorder that is characterized by the overlapping phenotypes of neonatal adrenoleukodystrophy and infantile Refsum disease and that has material basis in homozygous or compound heterozygous mutation in the PEX26 gene on chromosome 22q11.21.

Identifier: DOID:0081436
Synonyms: PBD7B
Parent terms: is a autosomal recessive disease; is a peroxisomal biogenesis disorder
Evidence codes: IEA electronic annotation

Associated genes (1):
- Pex26 (peroxisomal biogenesis factor 26): implicated via orthology, IEA based on PEX26 (Hsa)
